# coxal tergal remotor muscle cell

Organism: Drosophila melanogaster
Source: FlyBase phenotype annotations (phenotypic class, or the anatomical structure affected)

Any muscle cell (FBbt:00005074) that is part of some coxal tergal remotor muscle (FBbt:00058897).

Genes whose perturbation gives this phenotype (11):
- flw (flapwing): flw<2> PMID:6811687; flw<1> PMID:6811687; flw<4> PMID:6811687; 1 more
- mib2 (mind bomb 2): mib2<S1456> (adult stage) PMID:28282454; mib2<S1259> (adult stage) PMID:28282454
- wupA (wings up A): wupA<hdp-5> PMID:6811687; wupA<hdp-2> PMID:6811687; wupA<hdp-3> PMID:7680094
- vtw (vertical wings): vtw<2> PMID:6811687; vtw<1>
- up (upheld): up<int-4> PMID:6811687
- br (broad): br<rbp-4> PMID:9013928; br<rbp-1> PMID:9013928; br<rbp-2> PMID:9013928; 3 more
- N (Notch): N<l1N-ts1> PMID:9502718
- Flutter (Flutter): Flutter<1> PMID:6811687
- ben (bendless): ben<P2> PMID:8320599; ben<1> PMID:8320599
- ap (apterous): ap<rK568> PMID:11076753; ap<4> PMID:11076753
- vg (vestigial): vg<null> PMID:12921740

Identifier: FBbt:00003376
Synonyms: DVM II cell; muscle cell of tergal remotor of coxa
Parent terms: is a muscle cell of thoracic remotor muscle; is a muscle cell of adult mesothoracic leg muscle; is a dorsal ventral indirect flight muscle cell; is a muscle cell of leg muscle of body wall; part of coxal tergal remotor muscle
Child terms with annotated genes: muscle cell of coxal tergal remotor muscle 48a (2); muscle cell of coxal tergal remotor muscle 48b (2)
